Organism: Mus musculus
Source: Rat Genome Database disease ontology annotations
Evidence codes: IAGP association of genotype and phenotype; IEP expression pattern; IMP mutant phenotype; ISO sequence orthology

Genes annotated directly (21):
- Mir27a (microRNA 27a): IEP PMID:25226451
- Maf (MAF bZIP transcription factor): ISO from CTD PMID:20146260
- Nr1h4 (nuclear receptor subfamily 1, group H, member 4): ISO PMID:15644430
- Cxcl15 (C-X-C motif chemokine ligand 15): ISO PMID:24493287
- Mafg (Maf bZIP transcription factor G): ISO from CTD PMID:20146260
- Egr1 (early growth response 1): ISO from CTD PMID:18364083
- Slc22a1 (solute carrier family 22 (organic cation transporter), member 1): ISO PMID:19002567
- Cxcl2 (C-X-C motif chemokine ligand 2): ISO PMID:18364083
- Cyp2e1 (cytochrome P450, family 2, subfamily e, polypeptide 1): IEP PMID:29404441
- Entpd1 (ectonucleoside triphosphate diphosphohydrolase 1): ISO PMID:11383876
- Il17f (interleukin 17F): treatment, ISO PMID:28646179
- Abcb11 (ATP-binding cassette, sub-family B member 11): IMP PMID:22619174; ISO from ClinVar PMID:10579978; ISO from CTD PMID:18049162 | susceptibility, ISO PMID:9806540
- Abcb4 (ATP-binding cassette, sub-family B member 4): IAGP from MouseDO; IMP PMID:8106172; ISO from ClinVar PMID:11313315; 1 more | treatment, ISO PMID:30935993
- Ltc4s (leukotriene C4 synthase): ISO PMID:31115536
- Slc22a2 (solute carrier family 22 (organic cation transporter), member 2): ISO PMID:19002567
- Ap1s1 (adaptor protein complex AP-1, sigma 1): ISO from CTD PMID:23423674
- Tjp2 (tight junction protein 2): ISO from CTD PMID:24614073
- Atp8b1 (ATPase, class I, type 8B, member 1): ISO from ClinVar PMID:10323248; ISO from CTD PMID:18379143 | susceptibility, ISO PMID:9500542
- Jag1 (jagged 1): ISO from ClinVar PMID:11139247
- Hsd3b7 (hydroxy-delta-5-steroid dehydrogenase, 3 beta- and steroid delta-isomerase 7): ISO PMID:12679481
- Nr0b2 (nuclear receptor subfamily 0, group B, member 2): ISO PMID:18578998

Further genes annotated to more specific terms (123):
Abca1, Abcc2, Abcg2, Ace, Ace2, Agt, Alb, Amacr, Aqp4, Ca1, Ca2, Ccl5, Ccn2, Cd14, Cd3d, Cd68, Cd80, Cdh5, Cdkn1a, Cenpb, Cftr, Clec16a, Col1a1, Cpeb1, Cpeb4,
Ctla4, Cxcl10, Cxcl9, Cxcr5, Cygb, Dag1, Dennd1b, Dnase1, Entpd2, Fas, Foxp3, Gch1, H2-Aa, Hamp, Hdac3, Hhip, Hif1a, Hmox1, Icam1, Ifng, Igfbp1, Il10, Il10ra, Il12a, Il12b,
Il12rb1, Il12rb2, Il18, Il1b, Il4, Il6, Il7r, Jak2, Keap1, Kif12, Krt18, Krt7, Lbr, Lep, Lepr, Lox, Loxl2, Lsr, Map3k14, Mapk14, Mas1, Met, Mir21a, Mir223, Mmel1,
Mmp13, Mmp2, Mmp3, Mmp9, Msn, Muc2, Myo5b, Nfe2l2, Nfkb1, Nos2, Nos3, Notch2, Nr3c1, Nsa2, Nup62, Pde5a, Ppargc1a, Pskh1, Rela, Ren1, Rhoa, Rock2, Rps6kb1, Sell, Sema7a,
Slc4a2, Slc51a, Slc51b, Slco1c1, Sod2, Spib, Spint1, Spint2, Stat4, Tgfb1, Tlr9, Tnf, Tnfrsf1a, Tyk2, Ubd, Usp53, Utp4, Vcam1, Vdr, Vegfa, Vps33b, Zc3h12a, Zfyve19

Disease: intrahepatic cholestasis
A cholestasis characterized by impairment of the bile flow caused by obstruction located in liver.
Identifier: DOID:1852
Synonyms: intrahepatic bile duct obstruction; Intrahepatic Biliary Stases; Intrahepatic Biliary Stasis; intrahepatic cholestases; neonatal intrahepatic cholestasis
Parent terms: is a cholestasis; is a liver disease
Child terms with annotated genes: progressive familial intrahepatic cholestasis (14); intrahepatic cholestasis of pregnancy (7); benign recurrent intrahepatic cholestasis (2); congenital bile acid synthesis defect 4 (1); primary biliary cholangitis (114); Alagille syndrome (2)
